GO term: aromatic amino acid catabolic process
Species: Xenopus tropicalis
Database: Gene Ontology annotations
Description: The chemical reactions and pathways resulting in the breakdown of an amino acid whose structure includes an aromatic ring.
Identifier: GO:0009074
Synonyms: aromatic amino acid family breakdown; aromatic amino acid family catabolism; aromatic amino acid family degradation
Parent terms: is a aromatic amino acid metabolic process; is a carboxylic acid catabolic process
Child terms with annotated genes: L-histidine catabolic process (5); L-phenylalanine catabolic process (6); L-tryptophan catabolic process (6); L-tyrosine catabolic process (4)
Aspect: biological process
Evidence codes: IEA electronic annotation

Genes annotated directly (1):
- tat (tyrosine aminotransferase): acts upstream of or within, IEA

Further genes annotated to more specific terms (17):
- acmsd (aminocarboxymuconate semialdehyde decarboxylase)
- amdhd1 (amidohydrolase domain containing 1)
- fah (fumarylacetoacetate hydrolase (fumarylacetoacetase))
- gstz1 (glutathione S-transferase zeta 1)
- haao (3-hydroxyanthranilate 3,4-dioxygenase)
- hal (histidine ammonia-lyase, gene 1)
- hal.2 (histidine ammonia-lyase, gene 2)
- hdc (histidine decarboxylase)
- hgd (homogentisate 1,2-dioxygenase)
- hpd (4-hydroxyphenylpyruvate dioxygenase)
- hpd-like.2 (4-hydroxyphenylpyruvate dioxygenase like gene 2)
- ido2 (indoleamine 2,3-dioxygenase 2)
- kmo (kynurenine 3-monooxygenase (kynurenine 3-hydroxylase))
- kynu (kynureninase)
- pah (phenylalanine hydroxylase)
- tdo2 (tryptophan 2,3-dioxygenase)
- uroc1 (urocanate hydratase 1)
